# oligospermia

Organism: Homo sapiens
Source: Rat Genome Database disease ontology annotations
Evidence codes: EXP inferred from experiment; IAGP association of genotype and phenotype; ISO sequence orthology

A male fertility issue defined as a low sperm concentration in the ejaculate.

Genes annotated directly (33):
- PIWIL4 (piwi like RNA-mediated gene silencing 4): EXP from CTD PMID:20940137
- USP26 (ubiquitin specific peptidase 26): IAGP from ClinVar PMID:25741868
- TEX15 (testis expressed 15, meiosis and synapsis associated): IAGP from ClinVar PMID:25741868
- PMFBP1 (polyamine modulated factor 1 binding protein 1): IAGP from ClinVar PMID:25741868
- SPRTN (SprT-like N-terminal domain): IAGP from ClinVar PMID:25741868
- NR0B1 (nuclear receptor subfamily 0 group B member 1): EXP from CTD PMID:23384712
- BCKDK (branched chain keto acid dehydrogenase kinase): ISO PMID:27472223
- PIWIL3 (piwi like RNA-mediated gene silencing 3): EXP from CTD PMID:20940137
- CDC14A (cell division cycle 14A): EXP from CTD PMID:29293958
- CGA (glycoprotein hormones, alpha polypeptide): EXP from CTD PMID:16483355
- HOXD13 (homeobox D13): IAGP from ClinVar PMID:22233338
- CFAP43 (cilia and flagella associated protein 43): IAGP from ClinVar PMID:25741868
- CDK16 (cyclin dependent kinase 16): IAGP from ClinVar PMID:22184064
- ESR1 (estrogen receptor 1): EXP from CTD PMID:20833731
- YTHDC2 (YTH N6-methyladenosine RNA binding protein C2): EXP from CTD PMID:34822792
- MAD2L2 (mitotic arrest deficient 2 like 2): IAGP from ClinVar PMID:25741868
- BSCL2 (BSCL2 lipid droplet biogenesis associated, seipin): EXP from CTD PMID:26181198
- SACK1F (scaffolding CK1 anchoring protein F): IAGP from ClinVar PMID:25741868
- FSHB (follicle stimulating hormone subunit beta): EXP from CTD PMID:4607150
- NOS3 (nitric oxide synthase 3): EXP from CTD PMID:29983398
- TERT (telomerase reverse transcriptase): EXP from CTD PMID:37579952
- TTC21A (tetratricopeptide repeat domain 21A): IAGP from ClinVar PMID:25741868
- KIF3B (kinesin family member 3B): IAGP from ClinVar
- TAF7L (TATA-box binding protein associated factor 7 like): IAGP from ClinVar PMID:25741868
- TBC1D25 (TBC1 domain family member 25): IAGP from ClinVar
- TPCN1 (two pore segment channel 1): EXP from CTD PMID:24451262
- BRWD1 (bromodomain and WD repeat domain containing 1): EXP from CTD PMID:18353305
- BRDT (bromodomain testis associated): susceptibility, IAGP PMID:22016351
- DNAH10 (dynein axonemal heavy chain 10): IAGP from ClinVar PMID:25741868
- CUL4B (cullin 4B): IAGP from ClinVar PMID:25741868
- DICER1 (dicer 1, ribonuclease III): EXP from CTD PMID:22381205
- DNAH1 (dynein axonemal heavy chain 1): IAGP from ClinVar PMID:15838840; IAGP from ClinVar PMID:25741868
- GTF2H1 (general transcription factor IIH subunit 1): IAGP from ClinVar PMID:25741868

Further genes annotated to more specific terms (20):
AGFG1, AR, BCORL1, CCDC157, CFAP221, CFAP58, CFAP61, CFAP70, DMC1, KLHL33, MDC1, MLH3, MLX, PGK1, POC1B, PPP4C, SOS1, SPATA20, TCFL5, TRIM71

Identifier: DOID:14228
Synonyms: hypospermatogeneses; hypospermatogenesis; Low Sperm Count; low sperm counts; oligozoospermia
Parent terms: is a male infertility
Child terms with annotated genes: primary ciliary dyskinesia 55 (2); oligoasthenoteratozoospermia (14); hypogonadotropic hypogonadism 24 without anosmia (1); CRYPTOZOOSPERMIA (5)
